Organism: Homo sapiens
Source: Enrichr library ENCODE Histone Modifications 2015
Set type: genes marked by a histone modification in a cell type, from ChIP-seq
Resource: http://genome.ucsc.edu/ENCODE/downloads.html

Genes (2000):
AAMP, AASDH, AASDHPPT, ABAT, ABCB10, ABCB4, ABCB8, ABCC3, ABCC5, ABCF2, ABCG2, ABHD11, ABHD14B, ABHD18, ABT1, ACO1, ACOT8, ACP2, ACTR5, ADAM17, ADAM9, ADAT2, ADCY9, ADGRG6, ADISSP,
ADK, ADM2, AGO3, AGPAT1, AHSA2P, AIRIM, AKAP10, AKAP11, AKAP5, AKIP1, AKR7A2, ALAD, ALDH3A2, ALDH5A1, ALG12, ALG14, ALG2, ALG8, ALKBH1, ALKBH4, ALKBH6, ALS2, ALYREF, AMER1, AMIGO1,
AMN1, AMOTL2, ANAPC1, ANAPC2, ANKHD1, ANKHD1-EIF4EBP3, ANKMY2, ANKRD13D, ANKRD16, ANKRD18DP, ANKRD26, ANKRD31, ANKRD34A, ANKRD52, ANKRD53, ANKRD63, ANKS3, ANO5, AOX1, AP1S2, AP1S3, AP2A2, APAF1, APEX1, APEX2,
APH1B, APIP, APOOL, ARC, AREL1, ARF4, ARFGAP1, ARFGEF2, ARG2, ARHGAP10, ARHGAP12, ARHGAP21, ARHGAP33, ARHGAP5, ARHGEF39, ARID4A, ARL10, ARL15, ARL4D, ARL5B, ARMC6, ARMC7, ARMH4, ARSJ, ARSK,
ARVCF, ASB1, ASB3, ASF1A, ASH2L, ASPHD2, ASPSCR1, ATAD5, ATF2, ATF6, ATG10, ATG12, ATG2B, ATG9A, ATIC, ATP1A1-AS1, ATP2C2, ATP5F1C, ATP5MK, ATP6V1D, ATP9B, ATPAF2, ATRIP, ATXN7L2, AUP1,
AURKB, AVPI1, AZIN2, B3GALNT2, B3GNT1, B3GNT7, B4GALT7, B9D2, BABAM2, BAG5, BBS4, BBS9, BCAS2, BCCIP, BCKDHA, BCKDHB, BCL2L12, BCO2, BICD1, BLM, BMERB1, BMPR1A, BNC2, BOC, BOLA3,
BPGM, BPHL, BPNT1, BRAP, BRCA1, BRIP1, BRIX1, BRMS1L, BRPF1, BRPF3, BSCL2, BSDC1, BTBD6, BTD, C11orf24, C11ORF48, C12orf42, C12orf56, C16orf86, C17orf107, C18ORF21, C1orf159, C1orf220, C1orf74, C1R,
C21orf91, C22orf23, C3orf52, C3orf62, C3orf70, C4orf46, C5orf15, C6orf52, C8orf82, C9orf43, CA2, CABYR, CACFD1, CACHD1, CALCOCO1, CALCRL, CALR3, CAMK2G, CAMK2N1, CAMKMT, CAMLG, CAND2, CAPN10, CAPN5, CARMIL2,
CASK, CASP9, CASTOR3P, CATSPERE, CBLL1, CCDC121, CCDC122, CCDC124, CCDC13, CCDC138, CCDC15, CCDC157, CCDC169, CCDC169-SOHLH2, CCDC171, CCDC181, CCDC24, CCDC34, CCDC43, CCDC57, CCDC63, CCDC82, CCDC9, CCDC97, CCNB2,
CCNF, CCNI2, CCNL2, CCNO, CCNT2, CCS, CCT6A, CCT6A2P, CD24, CD274, CD2BP2, CD320, CD8A, CD99L2, CDC123, CDC14B, CDC23, CDC26, CDC37, CDC37L1, CDC42BPG, CDIN1, CDK11A, CDK11B, CDK19,
CDK2, CDK2AP1, CDK5RAP3, CDK8, CDKL2, CDKL3, CDKL5, CDKN2AIP, CDKN2B-AS1, CDKN3, CEACAM1, CEBPE, CEBPG, CEBPZ, CECR7, CENPA, CENPE, CENPH, CENPK, CENPO, CENPQ, CEP104, CEP162, CEP19, CEP41,
CEP68, CEP70, CEP78, CEP83, CEP89, CES2, CETN3, CFAP119, CFAP20DC, CFAP53, CFAP68, CFAP69, CFAP95, CFAP97, CFH, CFL1P1, CGN, CHAF1A, CHCHD1, CHERP, CHLSN, CHMP4C, CHN1, CHSY3, CHTF8,
CIAO2B, CIAO3, CIAPIN1, CIBAR1, CIDEB, CIMIP5, CIT, CITED1, CKAP2, CLC, CLCN6, CLEC12A, CLIC3, CLNK, CLP1, CLPSL2, CLPTM1L, CLTCL1, CLUH, CLYBL, CNNM4, CNOT7, CNP, CNPY4, COA1,
COA4, COA5, COG8, COL24A1, COL25A1, COL5A1, COMMD10, COMMD2, COMMD3, COMMD3-BMI1, COMMD6, COPB1, COPE, COPS2, COPS4, COPS6, COQ9, COX4I1, COX6A1, CPAP, CPSF2, CR1L, CRADD, CRIP3, CRYL1,
CRYZ, CSAD, CSKMT, CSRP2, CSTF2, CSTF2T, CTDP1, CTHRC1, CTNS, CTTN, CTU1, CUL9, CUTC, CXCL3, CYB561D2, CYB5A, CYB5D2, CYB5R2, CYP46A1, DBF4, DBI, DCAF16, DCAF17, DCAF6, DCBLD2,
DCTD, DCTN5, DCTN6, DDX11L2, DDX12P, DDX19A, DDX31, DDX41, DDX50, DDX51, DDX54, DEAF1, DEDD, DELE1, DEMA1, DENND2C, DEPDC1B, DEPDC5, DESI1, DFFB, DGCR6L, DGKE, DHCR24, DHDDS, DHDH,
DHFR2, DHODH, DHRS1, DHRS12, DHRS4L2, DHRS7B, DHX35, DHX38, DHX57, DIAPH3, DIMT1, DISP1, DISP2, DISP3, DLEU2, DLGAP5, DLX2, DMAC2L, DMAP1, DNAAF11, DNAAF5, DNAH11, DNAH6, DNAH8, DNAJA3,
DNAJB11, DNAJB4, DNAJC16, DNAJC18, DNAJC19, DNAJC25, DNAJC25-GNG10, DNAJC28, DNAJC30, DNAL1, DNM1, DOCK3, DOCK7, DOLK, DOLPP1, DPEP2, DPH3, DPP7, DPY19L1, DPY19L2P2, DPY19L3, DPY19L4, DPY30, DRAM2, DSCC1,
DSN1, DTWD1, DUS1L, DUS4L, DXO, DYNC2I1, DYNLT5, DZIP3, E2F6, E2F7, E2F8, ECD, EDC3, EDF1, EEF1B2, EEF1G, EEPD1, EFCAB6, EFCAB7, EFNA4, EFNB2, EGR4, EHD3, EHHADH, EIF2B1,
EIF3B, EIF3D, EIF3I, EIF3J, EIF4E2, EIF4ENIF1, EIF5A, EIPR1, ELK1, ELOB, ELOF1, ELOVL3, ELP4, EMC2, EMC3, EMC6, EMG1, EML5, EMSY, ENPP4, ENTPD7, ENTR1, ENTREP3, EOGT, EPG5,
EPHA4, EPHA7, EPHB3, ERAL1, ERBB2, ERBIN, ERCC2, ERCC6L, ERCC6L2-AS1, ERG28, ERICH6, ERMAP, ERMARD, ERP29, ERP44, ESR2, ETF1, EXO1, EXO5, EXOC3, EXOC3-AS1, EXOSC1, EXOSC3, EXOSC7, EXOSC9,
F2R, F3, FADS2, FAHD2A, FAM111A, FAM114A2, FAM124A, FAM13A, FAM149B1, FAM153CP, FAM156A, FAM168A, FAM168B, FAM229B, FAM24B, FAM24B-CUZD1, FAM3A, FAM47E-STBD1, FAN1, FANCA, FANCD2, FANCG, FBF1, FBN2, FBXL18,
FBXL20, FBXL6, FBXL8, FBXO10, FBXO25, FBXO30, FBXO32, FBXO38, FBXO48, FBXW2, FBXW9, FCHSD1, FCSK, FEM1A, FEN1, FGF14-IT1, FHIP1B, FIBP, FIGNL1, FKBP7, FKBPL, FKRP, FKTN, FLAD1, FLCN,
FLJ40852, FLVCR1, FMC1, FMO4, FOXRED2, FRAS1, FSIP1, FUBP3, FUZ, FZD9, G3BP1, G6PC3, GAB1, GADD45G, GADD45GIP1, GADL1, GALNT11, GAN, GARIN5A, GAS5, GATC, GATD3, GBP4, GCA, GCAT,
GCHFR, GCN1, GDAP2, GDPD5, GEN1, GET3, GFER, GFM2, GFOD2, GFOD3P, GFUS, GGCT, GGCX, GGH, GGN, GGT7, GHRL, GID4, GID8, GINM1, GINS1, GLI4, GLIPR1L2, GLMN, GLOD4,
GLYCTK, GMDS, GNAS-AS1, GNB1L, GNL3, GNPTG, GOLGA2, GOLIM4, GON7, GORAB, GORASP1, GPALPP1, GPAT3, GPATCH4, GPKOW, GPRASP3, GPRIN1, GPS1, GPT2, GRHPR, GRIPAP1, GRM8, GSTCD, GSTM4, GSTO2,
GTF2F2, GTF2H2C, GTF2H2C_2, GTF2H3, GTF3C1, GTF3C4, GTF3C5, GTPBP10, GTSE1, GUCD1, GUSBP5, GYS1, H2BC11, H2BC13, H2BC14, H2BC6, H2BC8, HACL1, HARS1, HARS2, HAX1, HCFC1, HCG11, HCN3, HDAC1,
HDHD2, HEATR5B, HELLS, HEMK1, HES6, HEXA-AS1, HIGD2A, HILPDA, HINT2, HMGCR, HNRNPA1L2, HNRNPH2, HOMEZ, HOXB4, HOXD1, HPDL, HPS4, HSD17B7P2, HSD52, HSF1, HSP90B1, HSPA6, HSPE1, HSPE1-MOB4, HYCC2,
HYKK, IAH1, IARS1, IBTK, ICE2, ID1, IDE, IDH3A, IDH3B, IDH3G, IDUA, IFI27L2, IFT172, IFT20, IFT22, IFT52, IFT56, IGFBP4, IGFBP7, IKZF3, IL12A, IL12RB1, IL17D, IL17RC, IL27,
ILF3, IMMP1L, INKA1, INKA2, INO80, INO80B, INO80B-WBP1, INPP5B, INPP5F, INSM2, INTS12, INTS13, INTS14, INTS4, INTU, IPMK, IPO13, IREB2, IRGQ, IST1, ISY1, ISY1-RAB43, ITGA3, ITGB3BP, ITM2C,
ITPKA, ITPKC, ITSN1, IWS1, JADE2, JAZF1-AS1, JKAMP, JMJD6, JMJD7, JMJD7-PLA2G4B, JRKL, KANK1, KANK2, KATNB1, KBTBD4, KBTBD6, KCNQ5, KCTD2, KDELR3, KHDC4, KIAA0319, KIAA0825, KIAA1143, KIAA1586, KIAA1958,
KIF15, KIF16B, KIF1B, KIF1C, KIF20B, KIF2C, KIRREL2, KLHDC3, KLHDC8B, KLHDC9, KLHL23, KLHL26, KLHL32, KLHL34, KLHL42, KMT5A, KNOP1, KPNB1, KRIT1, KRTAP6-1, L2HGDH, LARS2, LCA5, LEO1, LEPR,
LETM1, LHFPL1, LILRA2, LIMA1, LIN54, LINC00240, LINC00265, LINC00472, LINC00526, LINC00954, LINC01465, LINC01530, LINC02913, LLGL2, LMAN1, LMAN2L, LMBRD2, LOC100127983, LOC100129845, LOC100130451, LOC100130522, LOC100130581, LOC100131067, LOC100131347, LOC100131434,
LOC100132111, LOC100132707, LOC100134713, LOC100268168, LOC100270746, LOC100271722, LOC100286938, LOC100287015, LOC100287482, LOC100288974, LOC100289341, LOC100289511, LOC100302401, LOC100499227, LOC100505648, LOC100505681, LOC100505687, LOC100505715, LOC100505894, LOC100506023, LOC100506874, LOC100506930, LOC100507053, LOC100507086, LOC100507246,
LOC100507462, LOC100507589, LOC144486, LOC147804, LOC150381, LOC254128, LOC255512, LOC257396, LOC283481, LOC284023, LOC284408, LOC284648, LOC284798, LOC285540, LOC338799, LOC339290, LOC375190, LOC387723, LOC388906, LOC391322, LOC399815, LOC400752, LOC401397, LOC401431, LOC401463,
LOC440600, LOC441242, LOC554206, LOC642852, LOC643037, LOC645166, LOC645513, LOC646762, LOC728024, LOC728392, LOC728752, LOC729156, LOC729852, LOC730101, LOC730102, LOC96610, LPAR1, LRBA, LRFN2, LRGUK, LRIF1, LRIG1, LRP12, LRP6, LRR1,
LRRC14, LRRC28, LRRC40, LRRC42, LRRC49, LRRK1, LRRN1, LRWD1, LSM14B, LSM3, LSM7, LSR, LTBP2, LTBP3, LURAP1, LUZP1, LY6S-AS1, LYAR, LYPD5, LYRM7, LYSMD3, LZTR1, MACC1, MACO1, MACROD1,
MAGOHB, MAK16, MAML1, MAN1A2, MAN2C1, MANEAL, MANSC1, MAP2K7, MAP3K13, MAP3K9, MAST4, MATCAP1, MAU2, MCCC2, MCM10, MCM2, MCM3, MCM5, MCOLN3, MCPH1, MCRS1, MDGA1, MDH2, MDN1, MEAK7,
MED1, MED11, MED22, MED25, MED26, MED28, MED29, MED30, MED7, MED8, MEGF8, MELTF-AS1, METTL13, METTL18, METTL23, METTL25B, METTL26, METTL4, MFAP3, MGMT, MIAT, MIF4GD, MIMS1, MIR1181, MIR133A1,
MIR146B, MIR1470, MIR212, MIR2277, MIR3648-1, MIR3652, MIR3665, MIR3936HG, MIR423, MIR4449, MIR4461, MIR4645, MIR4651, MIR4665, MIR4787, MIR9-1, MIR9-2, MKI67, MKRN2, MLF1, MLLT1, MLLT10, MMAA, MMAB, MMACHC,
MMUT, MNS1, MNT, MOAP1, MOCS1, MOGAT1, MPHOSPH10, MPI, MPST, MPV17, MPZL3, MRE11, MRM3, MRPL12, MRPL2, MRPL20, MRPL24, MRPL37, MRPL39, MRPL41, MRPL43, MRPL45, MRPL55, MRPL9, MRPS11,
MRPS12, MRPS16, MRPS2, MRPS7, MRPS9, MRTFA, MRTFB, MSANTD4, MSH2, MSMO1, MT1E, MT1X, MTARC2, MTERF1, MTFR1, MTG2, MTHFR, MTHFSD, MTIF2, MTOR, MTREX, MTRFR, MUM1, MVB12A, MYADM,
MYO18A, MYO5B, MYO6, MYO9A, MYPOP, MZT2B, NAA25, NAA38, NAA60, NABP2, NADSYN1, NAPEPLD, NAXE, NBPF11, NCAPD3, NCAPH, NCK1, NCKIPSD, NDC80, NDUFA13, NDUFA2, NDUFA3, NDUFA7, NDUFA9, NDUFAF1,
NDUFAF4, NDUFAF5, NDUFAF7, NDUFB11, NDUFB5, NDUFS1, NDUFS3, NDUFS7, NECAB3, NECAP1, NEK2, NEK9, NEXN, NFE2L1, NFKBIB, NFKBIZ, NFS1, NGDN, NGLY1, NHLRC2, NICN1, NIPAL1, NIT1, NIT2, NKD1,
NLN, NME4, NME6, NMT1, NOD1, NOL6, NOL8, NOMO3, NOP14, NOP9, NOS1AP, NPDC1, NPHP1, NQO1, NQO2, NR1H2, NR2F1-AS1, NRG2, NRIP3, NRP2, NSDHL, NSUN2, NT5C3B, NT5DC3, NTAQ1,
NUDCD1, NUDT11, NUDT16L1, NUDT2, NUDT21, NUF2, NUFIP1, NUMA1, NUP188, NUTF2, NXT1, OAF, OBI1, OLFML2A, ONECUT1, ORC2, OSBPL6, OSGEP, OSTF1, OTUD6B, OXLD1, OXSM, OXSR1, P4HA2, PABPC1L,
PACRGL, PACS2, PAK4, PAK6-AS1, PALB2, PALD1, PALS1, PALS2, PAN2, PAQR3, PARD6B, PARK7, PARP16, PARPBP, PARS2, PASK, PATL1, PCDHGA10, PCDHGA7, PCDHGB2, PCED1A, PCGF3, PCNT, PCSK4, PCYOX1,
PDAP1, PDCL3, PDE8B, PDGFRB, PDSS2, PEAK3, PES1, PEX10, PEX11A, PEX11B, PEX11G, PEX13, PEX16, PEX26, PEX39, PFDN2, PFKFB2, PGAP1, PGCKA1, PGM2L1, PGM5, PHAF1, PHB1, PHB2, PHC1,
PHKA1, PHKB, PHPT1, PHTF1, PI4KA, PIAS3, PIAS4, PICK1, PIF1, PIGA, PIGG, PIGK, PIGV, PIK3CA, PIKFYVE, PILRB, PIN4, PINX1, PIP4P1, PIP5K1B, PIP5KL1, PLA2G12A, PLA2G15, PLCB1, PLCXD1,
PLD2, PLEKHH1, PLEKHH2, PLEKHM1P1, PLK2, PLLP, PLOD1, PLOD3, PLS1, PLXNA2, PMS2, PMS2P5, PMVK, PNISR, POC1A, POGZ, POLA1, POLD2, POLDIP2, POLE3, POLG, POLR1A, POLR1C, POLR1G, POLR2A,
POLR2F, POLR2K, POLR3C, POLR3GL, POLR3K, POMGNT2, POMK, POMP, PON3, POP1, POP4, POP5, POP7, PORCN, POU2AF3, PPCS, PPDPF, PPFIA1, PPFIBP1, PPFIBP2, PPIB, PPIC, PPIL3, PPOX, PPP1R36,
PPP1R3D, PPP1R3F, PPP1R42, PPP1R9A, PPP2R3B, PPP2R3C, PPP2R5D, PQBP1, PRDM10-DT, PRELID2, PRELID3A, PREPL, PRH1-PRR4, PRICKLE1, PRKAB1, PRKAB2, PRKCZ, PRMT1, PROCR, PRORSD1P, PROSER3, PROX1, PRPF38A, PRPSAP2, PRR29,
PRR7, PRTFDC1, PSMA2, PSMA3, PSMC3, PSMC4, PSMC5, PSMD13, PSMD2, PSME3, PSMG1, PTCD3, PTGS2, PTK2, PTPDC1, PTPN18, PTPN6, PTRH1, PTRHD1, PTTG1IP, PUM3, PUS3, PXYLP1, PYGB, PYGO2,
QARS, QPCTL, QRSL1, QTRT2, RAB11FIP2, RAB11FIP5, RAB19, RAB1B, RAB20, RAB24, RAB28, RAB43, RABL2A, RABL3, RAD1, RAD51, RAD54B, RAD9A, RAET1K, RAI14, RALGPS1, RAMAC, RANGAP1, RAP1GDS1, RAPGEF2,
RAPGEF3, RAPGEF6, RARS2, RASA1, RASSF5, RASSF6, RBBP5, RBBP7, RBIS, RBM18, RBM19, RBM39, RBM42, RBM4B, RBMX2, RBPMS, RCAN1, RCHY1, RCOR2, REEP6, RERE, REV3L, RFK, RFWD3, RGS7,
RGS9BP, RHOV, RHPN1, RIBC2, RIC8B, RILPL1, RIMOC1, RING1, RIOK2, RMND5B, RNASEH1, RNF121, RNF187, RNF20, RNF26, RNF32, RNF32-DT, RNGTT, RNPC3, RNU11, ROMO1, RPA1, RPAIN, RPF2, RPL23AP7,
RPL35, RPL41, RPL7A, RPL7L1, RPL9, RPP25L, RPP40, RPS13, RPS21, RPS25, RPS28, RPS3A, RPS4Y1, RPS6KA2, RPS6KB1, RPS6KB2, RPUSD4, RRAGC, RSL1D1, RSPH1, RSPRY1, RSU1, RTL10, RTL8B, RTN4IP1,
RTTN, RUNDC3B, RUNX2, RUSF1, RUVBL1, RWDD3, SACK1H, SAMD1, SAMD8, SAMTOR, SAP30, SAPCD2, SARM1, SARNP, SASS6, SAXO6, SCAMP5, SCAND3, SCD, SCFD1, SCIN, SDE2, SDF2, SDHAP1, SDHAP2,
SDHAP3, SDHC, SDHD, SDK2, SDR39U1, SDR42E1, SEC23A, SEC24A, SEC24C, SEC61A2, SECTM1, SEH1L, SELENOM, SEMA3A, SEMA4F, SEMA6A, SEMA6C, SENP3, SENP3-EIF4A1, SERF2, SERP2, SETD2, SETD3, SFXN4, SGO1,
SGO2, SH3BGRL2, SH3BP1, SHARPIN, SHMT1, SIGMAR1, SIRAL1, SIVA1, SKA1, SKA3, SKIC8, SLBP, SLC10A3, SLC16A13, SLC17A5, SLC18B1, SLC24A3, SLC25A10, SLC25A25, SLC25A27, SLC25A32, SLC25A4, SLC25A46, SLC26A2, SLC26A6,
SLC30A6, SLC30A9, SLC35A2, SLC35B1, SLC35E1, SLC35E2A, SLC35E2B, SLC38A10, SLC38A12, SLC39A9, SLC41A1, SLC49A3, SLC4A11, SLC52A2, SLC5A6, SLC66A1, SLC68A1, SLC6A20, SLC9B1, SLC9D1, SLFN12L, SLIRP, SLX4, SLX9, SMARCC2,
SMARCD1, SMARCD3, SMARCE1, SMC5, SMC6, SMG8, SMIM13, SMIM15, SMIM26, SMO, SMURF1, SMYD4, SNAPC2, SND1, SNED1, SNORD104, SNORD25, SNORD55, SNRNP200, SNX14, SON, SOWAHB, SOX12, SPA17, SPAG4,
SPAG6, SPAG8, SPAST, SPATA2, SPATA20, SPATA33, SPATA4, SPATA6, SPATA7, SPC24, SPDYA, SPEF2, SPICE1, SPIN2B, SPIN3, SPPL2B, SPRTN, SPRYD3, SPRYD7, SPTLC1, SPTSSB, SRD5A1, SRM, SRP72, SRRD,
SRSF11, SSBP3, SSNA1, SSPN, SSX2IP, ST13, ST3GAL3, ST8SIA1, STAG3L4, STAMBP, STARD4, STARD9, STK11IP, STK32C, STK36, STON1-GTF2A1L, STRIP2, STRN, STX18, STXBP1, STYK1, STYXL1, SUCO, SUGP2, SULT1C4,
SUMO3, SUPT5H, SURF1, SURF2, SUSD4, SUV39H1, SUV39H2, SUZ12, SYF2, SYN1, SYNGR1, SYT17, SZT2, TAF10, TAF12, TAF2, TAF3, TAF4, TAF6L, TAF9B, TAPT1-AS1, TARP, TARS2, TASP1, TATDN3,
TAX1BP3, TBC1D4, TBC1D8, TBC1D8B, TBCE, TBL3, TCEANC, TCTN1, TDG, TDP2, TEDC2, TEFM, TENM4, TEPSIN, TESK1, TEX22, TEX9, TFAM, TGIF1, TGS1, THADA, THAP7, THBD, THOC5, THOC6,
THRAP3, THYN1, TIAM1, TICRR, TIGAR, TIGD4, TIMM10, TIMM22, TIMM8B, TIMMDC1, TINF2, TIRAP, TK1, TLCD2, TLCD3A, TLE1, TLE2, TLE5, TMCO1, TMCO4, TMED1, TMED4, TMEM107, TMEM117, TMEM129,
TMEM138, TMEM143, TMEM147, TMEM14B, TMEM161B, TMEM169, TMEM183A, TMEM183BP, TMEM185B, TMEM203, TMEM205, TMEM208, TMEM229B, TMEM230, TMEM232, TMEM234, TMEM238, TMEM250, TMEM253, TMEM256, TMEM256-PLSCR3, TMEM39A, TMEM42, TMEM44, TMEM45A,
TMEM52, TMEM67, TMEM68, TMEM74, TMEM80, TMEM8B, TMEM97, TMPPE, TMTC3, TMUB2, TMX2, TMX2-CTNND1, TNFAIP1, TNFRSF8, TNFSF12, TNFSF12-TNFSF13, TNFSF9, TNRC6A, TOB2P1, TOLLIP, TOMM6, TOMM70, TOP2B, TOPBP1, TOR1A,
TOR4A, TOX4, TP53INP2, TP53TG1, TPGS1, TRAIP, TRAK2, TRAM2, TRAPPC11, TRAPPC2B, TRIAP1, TRIM44, TRIM6-TRIM34, TRIP11, TRMT6, TRMT61A, TRMT61B, TRPC1, TSC1, TSC2, TSEN2, TSEN34, TSLIG3A, TSNARE1, TSNAX,
TSNAX-DISC1, TSPAN17, TSPAN2, TSPAN32, TSPAN7, TSPYL4, TTBK2, TTC21A, TTC22, TTC23L, TTC27, TTC29, TTC38, TTC8, TTLL13, TTLL5, TTLL7, TUBB4B, TUFM, TUT1, TVP23C, TVP23C-CDRT4, TXN2, TXNL4A, TYK2,
TYW2, TYW5, UBAP2, UBAP2L, UBE2C, UBE2D4, UBE2V1, UBE3B, UBL5, UBL7, UBN2, UBR1, UBR4, UBR7, UBTD2, UBXN2A, UBXN8, UFSP1, UGDH, ULBP2, ULBP3, UNC45A, UNC50, UQCR10, UQCR11,
UQCRQ, URB1-DT, USE1, USF3, USP18, USP2, USP20, USP31, USP49, USP53, UTP18, UTP20, UTP3, UTP4, VAMP4, VAV2, VCF2, VEZT, VPS11, VPS13B, VPS16, VPS26B, VPS26C, VPS33A, VPS35,
VPS37A, VPS54, VRK3, VTI1A, VWA3B, WAC, WASHC2A, WBP11, WBP2, WBP2NL, WDFY3, WDFY4, WDPCP, WDR3, WDR31, WDR35, WDR45, WDR49, WDR5, WDR54, WDR73, WDR75, WDR76, WDR83OS, WDR89,
WDSUB1, WFS1, WWC2-AS2, WWTR1-AS1, XK, XPC, XPO7, XRCC1, XRCC2, YAE1, YAP1, YBEY, YIF1A, YIPF1, YJU2, YRDC, ZBBX, ZBED3, ZBED5, ZBTB25, ZBTB3, ZBTB35, ZBTB49, ZBTB5, ZBTB6,
ZC3H12C, ZC3H3, ZCCHC17, ZCCHC9, ZDHHC3, ZDHHC4, ZDHHC5, ZDHHC6, ZDHHC8, ZEB2-AS1, ZFAND2B, ZFP3, ZFP30, ZFP37, ZFPL1, ZFYVE16, ZFYVE21, ZFYVE26, ZFYVE9, ZHX2, ZIK1, ZKSCAN8, ZMIZ2, ZMPSTE24, ZMYM5,
ZMYND10, ZNF132, ZNF133, ZNF134, ZNF142, ZNF143, ZNF165, ZNF174, ZNF18, ZNF184, ZNF22-AS1, ZNF225, ZNF260, ZNF263, ZNF271P, ZNF283, ZNF284, ZNF286A, ZNF286B, ZNF300, ZNF321P, ZNF322, ZNF331, ZNF333, ZNF397,
ZNF408, ZNF420, ZNF433, ZNF440, ZNF451, ZNF460, ZNF467, ZNF468, ZNF480, ZNF492, ZNF496, ZNF501, ZNF510, ZNF514, ZNF519, ZNF526, ZNF528, ZNF544, ZNF547, ZNF559-ZNF177, ZNF561, ZNF564, ZNF565, ZNF566, ZNF568,
ZNF571, ZNF574, ZNF581, ZNF582, ZNF585B, ZNF594, ZNF600, ZNF614, ZNF620, ZNF629, ZNF660, ZNF677, ZNF684, ZNF696, ZNF709, ZNF726, ZNF74, ZNF76, ZNF761, ZNF77, ZNF771, ZNF775, ZNF783, ZNF785, ZNF79,
ZNF791, ZNF8, ZNF808, ZNF81, ZNF816, ZNF816-ZNF321P, ZNF829, ZNF837, ZNF839, ZNF845, ZNF846, ZNF853, ZNF876P, ZNG1A, ZNG1C, ZNG1E, ZNHIT1, ZRANB3, ZSCAN12, ZSCAN2, ZSCAN20, ZSCAN21, ZSCAN30, ZSWIM4, ZSWIM7

Gene list: H3K4me3 mononuclear cell hg19
